Organism: Mus musculus
Source: Enrichr library MGI Mammalian Phenotype 2017
Set type: genes associated with a phenotype

Genes (11):
Atp4a Atp4b Cckbr Hrh2 Il6st Kcne2 Kcnq1 Mcoln1 Nkx6-3 Slc26a9 Snx10

Gene set: MP:0008006 increased stomach pH
